resistance to chemicals: decreased (aclacinomycin A)
Saccharomyces cerevisiae S288C, Saccharomyces Genome Database phenotype annotations

Parent terms: is a resistance to chemicals: decreased

Genes whose perturbation gives this phenotype (10):
- BUD30 (Dubious open reading frame; unlikely to encode a functional protein, based on available experimental and comparative sequence data; not conserved in closely related Saccharomyces species; 96% of ORF overlaps the verified gene RPC53; diploid mutant displays a weak budding pattern phenotype in a systematic assay): null, heterozygous diploid, systematic mutation set PMID:24360837
- FPS1 (Fps1p): null, homozygous diploid, systematic mutation set PMID:24360837
- MMS1 (Mms1p): null, homozygous diploid, systematic mutation set PMID:24360837
- PRS4 (ribose phosphate diphosphokinase subunit PRS4): null, heterozygous diploid, systematic mutation set PMID:24360837
- RAD54 (DNA-dependent ATPase RAD54): null, homozygous diploid, systematic mutation set PMID:24360837
- RAD55 (putative DNA-dependent ATPase RAD55): null, homozygous diploid, systematic mutation set PMID:24360837
- RAD57 (putative DNA-dependent ATPase RAD57): null, homozygous diploid, systematic mutation set PMID:24360837
- RET1 (DNA-directed RNA polymerase III core subunit RET1): null, heterozygous diploid, systematic mutation set PMID:24360837
- RPO31 (DNA-directed RNA polymerase III core subunit RPO31): null, heterozygous diploid, systematic mutation set PMID:24360837
- SWC3 (Swc3p): null, heterozygous diploid, systematic mutation set PMID:24360837
